Disease: optic atrophy 11
Species: Homo sapiens
Database: GenCC gene-disease validity submissions
Identifier: MONDO:0015011

Genes (1):
- YME1L1 (YME1 like 1 ATPase): limited (autosomal recessive, ClinGen) PMID:7803857 PMID:24176854; limited (unknown, Labcorp Genetics (formerly Invitae)) PMID:27495975; moderate (autosomal recessive, PanelApp Australia) PMID:27495975 PMID:30544562
